Organism: Homo sapiens
Source: DGIdb

Targets (15):
- FHIT (fragile histidine triad diadenosine triphosphatase): PharmGKB
- ITGAL (integrin subunit alpha L): NCI
- GAPVD1 (GTPase activating protein and VPS9 domains 1): PharmGKB
- HLA-DRB1 (major histocompatibility complex, class II, DR beta 1): PharmGKB
- RORA (RAR related orphan receptor A): PharmGKB
- IRF6 (interferon regulatory factor 6): PharmGKB
- BIRC5 (baculoviral IAP repeat containing 5): NCI
- HLA-B (major histocompatibility complex, class I, B): PharmGKB
- CD58 (CD58 molecule): PharmGKB
- ZNF697 (zinc finger protein 697): PharmGKB
- HLA-DQA1 (major histocompatibility complex, class II, DQ alpha 1): PharmGKB
- IFNB1 (interferon beta 1): TTD
- IFNAR1 (interferon alpha and beta receptor subunit 1): agonist; ChEMBL, TdgClinicalTrial
- IFNAR2 (interferon alpha and beta receptor subunit 2): agonist; ChEMBL, TdgClinicalTrial
- MBP (myelin basic protein): NCI

Compound: INTERFERON BETA-1A
